# HOXA10 (homeobox A10)

Organism: Homo sapiens
Source: ChEA3 tissue library, upper GI
Content: genes co-expressed with the factor in samples of this tissue

Co-expressed genes (300):
FBXL19, EFNA2, CCDC87, RP11-80H5.5, CYP26C1, NUTM2G, HOXA11, AC024937.4, MAZ, RAB19, RP11-603B24.2, TUBAL3, GPR75-ASB3, TFAP2E, KCNJ4, CTD-2012J19.1, CA7, THEM6, UGT1A6, AGRN, PRDX1P1, KLK4, TOR4A, NAPRT, AHCY,
RP11-1223D19.5, DUX4L9, SAPCD2, EPPK1, MAFA, ALG1L9P, COCH, RCC1, MLEC, RP1-4G17.5, RP11-766H1.1, RABL6, UBE2FP1, HOXC12, UGT1A3, ZBTB45P2, RP11-141C7.3, TEKTIP1, HLA-H, SRP9P1, SCD, TSSK6, DGKZP1, MYLK2, ST13P3,
RP11-110J1.2, ULBP2, GTF2IP14, PXN, ACTG1P1, AC013268.3, HNRNPA1P35, TUBA1C, ST13P4, PHB1P9, PYGL, CARD11, RP11-334A14.2, AC129492.1, RP5-1061H20.3, USP35, TUBA4A, RNF186, HCG4P3, CKS1BP3, C17orf100, FIBCD1, RECQL4, TUBA1B, SH3BP1,
RP4-669L17.8, AL589743.1, KCNG1, TMEM61, AC005838.2, ULBP3, FKBP4, HOXC10, NDOR1, RBAK-RBAKDN, CAPN15, POM121, NUP210, GUSBP8, ANXA8, INHBC, BAHD1, RP11-77K12.1, VAX2, ATXN2L, HOXD11, VIPR1, RP11-565P22.6, CLUH, NEK2P4,
RP11-83J16.3, GRIN1, GALNT2, TRPM5, ISY1-RAB43, SLC9A3P2, NEU4, CEP170B, RCC2, LETM1P2, PRDX1, RNPEP, HCG4P7, RP11-447H19.1, GOLGA8K, RP11-146E13.5, BMS1, AL021546.6, CDC25B, NRARP, PROB1, SSTR5, EIF3B, TRIM11, HNRNPA1P8,
FOXD2, RP11-730G20.2, EGFR, GJA3, RHOBTB2, COL17A1, SORD, HMX1, APOBEC3B, E2F4, CDX1, ADORA1, HNRNPA1P26, TLX1, KRT8P48, SLC25A5P5, XRCC6P2, CYP4F2, CHMP1A, SPR, TEX19, YWHAZP2, RP11-989E6.13, PLEC, RANGAP1,
HOXD13, PFN1, MYBL2, NME2P1, RIOX1, RAVER1, RP11-262H14.5, RP11-807H22.6, AC130709.1, PAX7, CDH3, RP11-435F17.3, MTHFD1P1, FASN, RP11-740N7.4, LY6K, IRAK1, INTS1, RPTOR, POTEF, ACSS2, TEDC1, KRT9, RP11-267D19.2, SUV39H1,
ITGA6, SPATA46, PKM, HDGF, GLUD1, RP11-641C17.1, GAPDHP27, RP5-961K14.1, C1QL4, GEMIN8P4, HOXD12, RP11-500M8.7, SCRIB, UGT1A9, RPS2P5, ANXA2P1, MRPS2, SPAG1, ITGB4, CCT5, FOXM1, AC093616.4, ESRRA, HCAR3, ALX4,
TIGD3, AC002985.3, RPL13P, CSAG3, NRG1, ALG1L8P, IQCJ-SCHIP1, TFRC, VOPP1, CSAG1, AC093162.5, YBX1P2, HELZ2, RP11-111K18.1, RP11-496I2.5, ABHD17AP4, TMEM238, EIF5A, RP11-77K12.5, SPDYE2, PSPHP1, FURIN, ZNF488, USP10, CCT6A,
PDLIM1, RP11-382N13.3, JAG2, RP11-79P5.3, VAV2, HNRNPUL2-BSCL2, SSU72L2, LHX3, DUSP5P1, MROH6, TEX261, SSU72L5, STEAP3, LMNA, HNRNPA3P12, RP11-244F12.1, CTC-344H19.6, IL9RP3, HOXC13, PPIAP9, TOMM40, LPCAT1, C6orf47, RAB11FIP5, ABCA2,
MTX1LP, CCT5P2, NUTM2A, KRT8P14, TMED10P2, SACK1D, PRB3, NSUN2, ZNF511-PRAP1, LGALS3BP, FERMT1, KRT8P3, SUMF2, RRS1, HCG9P5, GAPDHP38, OPLAH, HNRNPUP1, KRT8P13, LMNB1, GLS, SH2D2A, GOT2, FAM53A, UTP4,
ACTBP1, WNT7B, HOXC9, CS, ANP32AP1, EN1, YBX2, TTC36, RANP1, NPY4R, NOP2, YWHAG, EMX1, KRT74, MYO1D, MBOAT7, EIF4HP2, CRYBB2, ALG1L6P, ARHGDIA, AJUBA, RP11-5P18.10, ANAPC2, RP11-274B21.4, SCDP1
